Disease: mirror movements 3
Species: Homo sapiens
Database: GenCC gene-disease validity submissions
Identifier: MONDO:0014478

Genes (1):
- DNAL4 (dynein axonemal light chain 4): limited (unknown, Labcorp Genetics (formerly Invitae)) PMID:2509856 PMID:25236653
